UCACAUU
Mus musculus, miEAA, miRBase Seed family mature

microRNAs (2):
- mmu-miR-23b-3p
- mmu-miR-23a-3p
